Organism: Gallus gallus
Source: Gene Ontology annotations
Aspect: biological process
Evidence codes: IEA electronic annotation

Genes annotated directly: involved in, IEA (5):
- GPR55 (G protein-coupled receptor 55)
- PTK2B (protein tyrosine kinase 2 beta)
- SRC (SRC proto-oncogene, non-receptor tyrosine kinase)
- TPP1 (tripeptidyl peptidase 1)
- TRAF6 (TNF receptor associated factor 6)

GO term: bone resorption
The process in which specialized cells known as osteoclasts degrade the organic and inorganic portions of bone, and endocytose and transport the degradation products.
Identifier: GO:0045453
Parent terms: is a tissue homeostasis; part of bone remodeling
